Organism: Homo sapiens
Source: SMPDB, Enrichment Map gene sets

Genes (20):
NFKB1, MAPK1, GNAI1, CRK, HRAS, MAP2K1, PLCG1, RAF1, GNAQ, CXCL12, GNB1, CXCR4, BCAR1, PIK3C2G, PTK2B, PTK2, GNGT1, PXN, NFKBIA, MAPK3

Pathway: CXCR4 Signaling Pathway
Identifier: SMP0064625
